Organism: Homo sapiens
Source: MSigDB 2026.2.Hs, Human Phenotype Ontology

Members (8):
- ABCD4 (ATP binding cassette subfamily D member 4)
- ETHE1 (ETHE1 persulfide dioxygenase)
- ACADSB (acyl-CoA dehydrogenase short/branched chain)
- LMBRD1 (LMBR1 domain containing 1)
- GCDH (glutaryl-CoA dehydrogenase)
- IVD (isovaleryl-CoA dehydrogenase)
- MMAB (metabolism of cobalamin associated B)
- MCCC1 (methylcrotonyl-CoA carboxylase subunit 1)

Gene list: HP_ELEVATED_CIRCULATING_SHORT_CHAIN_ACYLCARNITINE_CONCENTRATION
Elevated circulating short-chain acylcarnitine concentration. Concentration of short-chain acylcarnitine in the blood circulation above the upper limit of normal. Acylcarnitines are classified according to the number of carbon atoms in the acyl-chain. Short chain acylcarnitines have between two and five carbon atoms in the acyl-chain (C2-C5), []
Exact source: HP:0035015
